Organism: Saccharomyces cerevisiae S288C
Source: Gene Ontology annotations
Aspect: biological process
Evidence codes: IMP mutant phenotype

Genes annotated directly (1):
- CDC28 (cyclin-dependent serine/threonine-protein kinase CDC28): involved in, IMP PMID:27203179

GO term: positive regulation of glycogen catabolic process
Any process that activates or increases the frequency, rate or extent of the chemical reactions and pathways resulting in the breakdown of glycogen.
Identifier: GO:0045819
Synonyms: positive regulation of glycogen breakdown; positive regulation of glycogen catabolism; positive regulation of glycogen degradation; positive regulation of glycogenolysis; up regulation of glycogen catabolic process; up-regulation of glycogen catabolic process
Parent terms: is a regulation of glycogen catabolic process; is a positive regulation of catabolic process; is a positive regulation of glycogen metabolic process
Regulates: positively regulates glycogen catabolic process
